microRNA set: HOXD13
Species: Homo sapiens
Database: miEAA, NPInter precursor

microRNAs (1):
- hsa-mir-1260b
